# paranode region of axon

Organism: Gallus gallus
Source: Gene Ontology annotations
Aspect: cellular component
Evidence codes: IBA biological aspect of ancestor; IEA electronic annotation

An axon part that is located adjacent to the nodes of Ranvier and surrounded by lateral loop portions of myelin sheath.

Genes annotated directly (5):
- ERMN (ermin): is active in, IBA | located in, IEA
- KCNA1 (potassium voltage-gated channel subfamily A member 1): is active in, IBA | located in, IEA
- SPTAN1 (spectrin alpha, non-erythrocytic 1): located in, IEA
- A0A8V0YVX2: is active in, IBA | located in, IEA
- CNTNAP1 (contactin associated protein 1): located in, IEA

Identifier: GO:0033270
Synonyms: paranode
Parent terms: is a cellular anatomical structure; part of main axon
